# cilium assembly

Organism: Danio rerio
Source: ZFIN single-gene phenotypes, by affected structure or process
Aspect: biological process

The assembly of a cilium, a specialized eukaryotic organelle that consists of a filiform extrusion of the cell surface. Each cilium is bounded by an extrusion of the cytoplasmic membrane, and contains a regular longitudinal array of microtubules, anchored basally in a centriole.

Genes whose perturbation gives this phenotype (54):
- lamb1a (laminin subunit beta 1a): (decreased process quality) lamb1a<s804/s804> ZDB-PUB-130709-51
- cep83 (centrosomal protein 83): (disrupted) WT + MO1-cep83 ZDB-PUB-170525-3
- poc1b (POC1 centriolar protein B): (process quality) AB/TU + MO1-poc1b ZDB-PUB-140722-9; (process quality) AB/TU + MO2-poc1b ZDB-PUB-140722-9
- ift88 (intraflagellar transport 88 homolog): (disrupted) ift88<tz288/tz288> (AB) ZDB-PUB-160522-3; (disrupted) ift88<unspecified/unspecified> ZDB-PUB-070907-22; (disrupted) WT + MO3-ift88 ZDB-PUB-090616-55; 4 more
- cdc14aa (cell division cycle 14Aa): (disrupted) AB + MO2-cdc14aa ZDB-PUB-121012-4; (disrupted) AB + MO1-cdc14aa ZDB-PUB-121012-4
- jazf1b (JAZF zinc finger 1b): (disrupted) WT + MO1-jazf1b ZDB-PUB-100910-34
- foxj1a (forkhead box J1a): (disrupted) twu34Tg + MO1-foxj1a ZDB-PUB-081121-11
- vangl2 (VANGL planar cell polarity protein 2): (disrupted) vangl2<m209/m209> ZDB-PUB-100726-9
- ptgs1 (prostaglandin-endoperoxide synthase 1): (decreased process quality) WT + MO1-ptgs1 ZDB-PUB-140901-1
- lpar3 (lysophosphatidic acid receptor 3): (disrupted) AB + MO2-lpar3 ZDB-PUB-121102-39
- wdr35 (WD repeat domain 35): (disrupted) wdr35<w150/w150> (AB) ZDB-PUB-160522-3
- rnf31 (ring finger protein 31): (disrupted) AB + MO2-rnf31 ZDB-PUB-211224-1; (disrupted) AB + MO1-rnf31 ZDB-PUB-211224-1
- arl6ip1 (ARL6 interacting reticulophagy regulator 1): (disrupted) AB + MO1-arl6ip1 + MO4-tp53 ZDB-PUB-120326-14
- arl13b (ARF like GTPase 13B): (process quality) arl13b<hi459Tg/hi459Tg> ZDB-PUB-091120-47; (disrupted) arl13b<hi459Tg/hi459Tg> (AB) ZDB-PUB-160522-3
- dub (duboraya): (disrupted) WT + MO1-dub ZDB-PUB-061020-8
- ift172 (intraflagellar transport 172): (disrupted) WT + MO1-ift172 ZDB-PUB-090616-55; (disrupted) ift172<hi2211Tg/hi2211Tg> ZDB-PUB-090616-55
- dync2h1 (dynein cytoplasmic 2 heavy chain 1): (disrupted) dync2h1<w46/w46> (AB) ZDB-PUB-160522-3
- ift54 (intraflagellar transport 54): (disrupted) traf3ip1<tp49d/tp49d> (AB) ZDB-PUB-160522-3; (disrupted) traf3ip1<tp49d/tp49d> ZDB-PUB-080331-1; (disrupted) WT + MO1-traf3ip1 ZDB-PUB-080331-1; 1 more
- grk5l (G protein-coupled receptor kinase 5 like): (process quality) WT + MO1-grk5l ZDB-PUB-130904-35
- cdh2 (cadherin 2, type 1, N-cadherin (neuronal)): (disrupted) cdh2<r210/r210> ZDB-PUB-110325-3
- ift70 (intraflagellar transport 70): (disrupted) ift70<m477/m477> (AB/TU) ZDB-PUB-070907-22; (disrupted) AB/TU + MO1-ift70 ZDB-PUB-070907-22; (disrupted) AB/TU + MO2-ift70 ZDB-PUB-070907-22
- dynlt5 (dynein light chain Tctex-type family member 5): (disrupted) WT + MO1-dynlt5 ZDB-PUB-161203-11
- cobl (cordon-bleu WH2 repeat protein): (process quality) EKW + MO1-cobl ZDB-PUB-101209-18; (process quality) EKW + MO1-cobl + MO2-cobl ZDB-PUB-101209-18; (process quality) EKW + MO2-cobl ZDB-PUB-101209-18
- cetn4 (centrin 4): (disrupted) WT + MO4-cetn4 ZDB-PUB-111207-3; (disrupted) WT + MO3-cetn4 ZDB-PUB-111207-3
- septin15 (septin 15): (decreased process quality) WT + MO1-septin15 ZDB-PUB-140410-21; (decreased process quality) li1Tg + MO1-septin15 ZDB-PUB-140410-21
- rpe (ribulose-5-phosphate-3-epimerase): (disrupted) WT + MO1-rpe ZDB-PUB-161203-11
- enpp2 (ectonucleotide pyrophosphatase/phosphodiesterase 2): (disrupted) AB + MO5-enpp2 ZDB-PUB-121102-39
- rabep1 (rabaptin, RAB GTPase binding effector protein 1): (disrupted) WT + MO1-rabep1 ZDB-PUB-080331-1
- tekt3 (tektin 3): (disrupted) WT + MO1-tekt3 ZDB-PUB-161203-11
- gjc4b (gap junction protein gamma 4b): (disrupted) WT + MO1-gjc4b ZDB-PUB-091023-7
- ptger4a (prostaglandin E receptor 4 (subtype EP4) a): (decreased process quality) WT + MO2-ptger4a ZDB-PUB-140901-1
- dnaaf19 (dynein axonemal assembly factor 19): (disrupted) dnaaf19<unspecified/unspecified> ZDB-PUB-070907-22
- ocrl (OCRL inositol polyphosphate-5-phosphatase): (process quality) ocrl<umc5Tg/umc5Tg> ZDB-PUB-150404-4
- ccdc28b (coiled-coil domain containing 28B): (disrupted) WT + MO3-ccdc28b ZDB-PUB-121005-23
- cnga2a (cyclic nucleotide gated channel subunit alpha 2a): (disrupted) WT + MO1-cnga2a ZDB-PUB-161203-11
- rer1 (retention in endoplasmic reticulum sorting receptor 1): (disrupted) AB + MO2-rer1 ZDB-PUB-130403-6; (disrupted) AB + MO3-rer1 ZDB-PUB-130403-6; (disrupted) AB + MO1-rer1 ZDB-PUB-130403-6
- abcc4 (ATP binding cassette subfamily C member 4 (PEL blood group)): (decreased process quality) abcc4<zf560/zf560> ZDB-PUB-140901-1
- ptgs2a (prostaglandin-endoperoxide synthase 2a): (decreased process quality) WT + MO2-ptgs2a ZDB-PUB-140901-1
- pax2a (paired box 2a): (disrupted) WT + MO1-pax2a ZDB-PUB-161203-11
- ttc8 (tetratricopeptide repeat domain 8): (disrupted) TL + MO3-ttc8 ZDB-PUB-100726-9
- tmem67 (transmembrane protein 67): (decreased process quality) WT + MO1-tmem67 ZDB-PUB-111130-10
- dzip1 (DAZ interacting zinc finger protein 1): (disrupted) dzip1<ts294e/ts294e> ZDB-PUB-091221-24; (disrupted) WT + MO1-dzip1 ZDB-PUB-091221-24
- cnpy1 (canopy FGF signaling regulator 1): (decreased process quality) WT + MO1-cnpy1 ZDB-PUB-110609-42
- slc12a8 (solute carrier family 12 member 8): (disrupted) WT + MO1-slc12a8 ZDB-PUB-161203-11
- ttll6 (tubulin tyrosine ligase-like family, member 6): (disrupted) AB/TU + MO1-ttll6 ZDB-PUB-070907-22
- jag2b (jagged canonical Notch ligand 2b): (increased occurrence) WT + MO4-jag2b ZDB-PUB-070212-38
- sirt2 (sirtuin 2 (silent mating type information regulation 2, homolog) 2 (S. cerevisiae)): (disrupted) WT + MO3-sirt2 ZDB-PUB-131204-5; (disrupted) WT + MO2-sirt2 ZDB-PUB-131204-5
- ift57 (intraflagellar transport 57 homolog (Chlamydomonas)): (disrupted) ift57<hi3417Tg/hi3417Tg> ZDB-PUB-090616-55; (disrupted) WT + MO3-ift57 ZDB-PUB-090616-55
- ssx2ipa (synovial sarcoma, X breakpoint 2 interacting protein a): (disrupted) WT + MO1-ssx2ipa ZDB-PUB-140303-35
- dbl: (disrupted) dbl<m468/m468> ZDB-PUB-070212-38
- ak5 (adenylate kinase 5): (disrupted) WT + MO1-ak5 ZDB-PUB-161203-11
- si:ch211-185a18.2 (si:ch211-185a18.2): (decreased process quality) si:ch211-185a18.2<i264/+>; si:ch211-185a18.2<i265>; si:ch211-185a18.2<i262/+> ZDB-PUB-111114-3; (decreased process quality) si:ch211-185a18.2<i265>; si:ch211-185a18.2<i262/+> ZDB-PUB-111114-3
- tubb4bb (tubulin, beta 4B class IVbb): (disrupted) WT + MO1-tubb4b ZDB-PUB-161203-11
- flncb (filamin C, gamma b (actin binding protein 280)): (decreased process quality) WT + MO1-flncb ZDB-PUB-111130-10

Further genes annotated to more specific terms (6):
- odad3 (outer dynein arm docking complex subunit 3)
- pam (peptidylglycine alpha-amidating monooxygenase)
- rfx2 (regulatory factor X, 2 (influences HLA class II expression))
- rsph9 (radial spoke head component 9)
- ruvbl2 (RuvB-like AAA ATPase 2)
- stk36 (serine/threonine kinase 36 (fused homolog, Drosophila))

Identifier: GO:0060271
Synonyms: ciliogenesis; cilium formation; microtubule-based flagellum assembly
Parent terms: is a cilium organization; is a organelle assembly; is a plasma membrane bounded cell projection assembly
Child terms with annotated genes: axoneme assembly (4); motile cilium assembly (2); ciliary transition zone assembly (1)
